Organism: Mus musculus
Source: miEAA, GO Annotations indirect mature

microRNAs (14):
- mmu-miR-1192
- mmu-miR-140-5p
- mmu-miR-142a-5p
- mmu-miR-146a-5p
- mmu-miR-154-5p
- mmu-miR-26a-5p
- mmu-miR-340-5p
- mmu-miR-344d-3p
- mmu-miR-344e-3p
- mmu-miR-369-3p
- mmu-miR-374b-5p
- mmu-miR-410-3p
- mmu-miR-495-3p
- mmu-miR-541-5p

microRNA set: planar cell polarity pathway involved in gastrula mediolateral intercalation (GO:0060775)
